Panthera tigris: curated Gene Ontology annotations
Source: UniProt-GOA
Evidence codes: ISS sequence or structural similarity

mitochondrial inner membrane (cellular component, GO:0005743)
- MT-CYB (Cytochrome b): located in, ISS
